Oculocutaneous Albinism
Homo sapiens, Harmonizome dataset DisGeNET Gene-Disease Associations

An autosomal recessive disease characterized by abnormal pigmentation of the skin, hair and eyes. (Human Disease Ontology, DOID_0050632)

Link: https://www.disgenet.org/browser/0/1/0/C1847836
Set type: disease
Association: gene-disease associations curated from genetic association studies
Measurement: genetic association by data aggregation from genome-wide association and other genetic association studies

Genes (34):
ADM, AGT, BMI1, CALR, CANX, CCR5, CD24, CDKN2A, COMMD3-BMI1, CRP, GABRA5, GABRB3, GOLGA6L2, GPR143, HERC2, HIF1A, HSPA5, IL18, LCN2, MC1R, MUC1, MYEF2, NAGLU, NBAS, OCA2,
PRDX3, PROM1, REN, SCN7A, SLC24A5, SLC45A2, TBX5, TYR, TYRP1
